Gene set: regulation of epidermal growth factor receptor signaling pathway
Species: Homo sapiens
Database: Harmonizome dataset GO Biological Process Annotations 2025
Description: Any process that modulates the frequency, rate or extent of epidermal growth factor receptor signaling pathway activity. (Gene Ontology, GO_0042058)
Link: http://amigo.geneontology.org/amigo/term/GO:0042058
Set type: biological process
Association: gene-biological process associations from curated gene annotations
Measurement: association by literature curation

Genes (52):
- ADAM17 (ADAM metallopeptidase domain 17)
- ADRA2A (adrenoceptor alpha 2A)
- AFAP1L2 (actin filament associated protein 1 like 2)
- AGR2 (anterior gradient 2, protein disulphide isomerase family member)
- AGXT (alanine--glyoxylate aminotransferase)
- CBL (Cbl proto-oncogene)
- CCDC88A (coiled-coil and HOOK domain protein 88A)
- CDH13 (cadherin 13)
- CEACAM1 (CEA cell adhesion molecule 1)
- CNOT9 (CCR4-NOT transcription complex subunit 9)
- DAB2IP (DAB2 interacting protein)
- DGKD (diacylglycerol kinase delta)
- DUSP3 (dual specificity phosphatase 3)
- EGFR (epidermal growth factor receptor)
- ERRFI1 (ERBB receptor feedback inhibitor 1)
- FER (FER tyrosine kinase)
- GPER1 (G protein-coupled estrogen receptor 1)
- HAP1 (huntingtin associated protein 1)
- HIP1 (huntingtin interacting protein 1)
- HIP1R (huntingtin interacting protein 1 related)
- IFI6 (interferon alpha inducible protein 6)
- ITGA1 (integrin subunit alpha 1)
- MMAB (metabolism of cobalamin associated B)
- MMACHC (metabolism of cobalamin associated C)
- MMP9 (matrix metallopeptidase 9)
- MVB12A (multivesicular body subunit 12A)
- MVB12B (multivesicular body subunit 12B)
- MVP (major vault protein)
- NEU3 (neuraminidase 3)
- NPPA (natriuretic peptide A)
- NUP62 (nucleoporin 62)
- PDE6G (phosphodiesterase 6G)
- PDE6H (phosphodiesterase 6H)
- PLAUR (plasminogen activator, urokinase receptor)
- PTK6 (protein tyrosine kinase 6)
- PTPN12 (protein tyrosine phosphatase non-receptor type 12)
- PTPN2 (protein tyrosine phosphatase non-receptor type 2)
- PTPN3 (protein tyrosine phosphatase non-receptor type 3)
- PTPRJ (protein tyrosine phosphatase receptor type J)
- RALA (RAS like proto-oncogene A)
- RALB (RAS like proto-oncogene B)
- RHBDF1 (rhomboid 5 homolog 1)
- RHBDF2 (rhomboid 5 homolog 2)
- RNF115 (ring finger protein 115)
- RNF126 (ring finger protein 126)
- SACK1B (scaffolding CK1 anchoring protein B)
- SH3GL2 (SH3 domain containing GRB2 like 2, endophilin A1)
- SHKBP1 (SH3KBP1 binding protein 1)
- TGFB1 (transforming growth factor beta 1)
- TSG101 (tumor susceptibility 101)
- WDR54 (WD repeat domain 54)
- ZFYVE28 (zinc finger FYVE-type containing 28)
